GO term: adult heart development
Species: Canis lupus familiaris
Database: Gene Ontology annotations
Description: The process whose specific outcome is the progression of the adult heart over time, from its formation to the mature structure.
Identifier: GO:0007512
Parent terms: is a heart development
Aspect: biological process
Evidence codes: IBA biological aspect of ancestor; IEA electronic annotation

Genes annotated directly (1):
- MYH7 (myosin heavy chain 7): involved in, IBA; IEA

Genes annotated directly: involved in, IEA (4):
MEF2D, TCAP, HAND2, BMP10
